autosomal recessive intellectual developmental disorder 60
Mus musculus, Alliance of Genome Resources disease annotations

An autosomal recessive intellectual developmental disorder that has material basis in homozygous mutation in the TAF13 gene on chromosome 1p13.

Identifier: DOID:0081222
Synonyms: INTELLECTUAL DISABILITY, AUTOSOMAL RECESSIVE 60; Mental Retardation, Autosomal Recessive 60; MRT60; TAF13-RELATED CONDITION
Parent terms: is a autosomal recessive intellectual developmental disorder
Evidence codes: IEA electronic annotation

Associated genes (1):
- Taf13 (TATA-box binding protein associated factor 13): implicated via orthology, IEA based on TAF13 (Hsa)
